Organism: Mus musculus
Source: miEAA, GO Annotations indirect mature

microRNAs (45):
- mmu-miR-1199-5p
- mmu-miR-146b-5p
- mmu-miR-297b-3p
- mmu-miR-1896
- mmu-miR-466l-3p
- mmu-miR-5125
- mmu-miR-3087-3p
- mmu-miR-669f-3p
- mmu-miR-362-5p
- mmu-miR-340-5p
- mmu-miR-344d-3p
- mmu-miR-466f-3p
- mmu-miR-3085-3p
- mmu-miR-3065-5p
- mmu-miR-467h
- mmu-miR-1192
- mmu-miR-297a-5p
- mmu-miR-129-5p
- mmu-miR-1895
- mmu-miR-381-3p
- mmu-miR-467f
- mmu-miR-451a
- mmu-miR-539-3p
- mmu-miR-136-5p
- mmu-miR-1198-3p
- mmu-miR-3064-5p
- mmu-miR-467e-5p
- mmu-miR-297b-5p
- mmu-miR-3470a
- mmu-miR-3071-5p
- mmu-miR-181a-5p
- mmu-miR-34b-5p
- mmu-miR-344e-3p
- mmu-miR-146a-5p
- mmu-miR-692
- mmu-miR-467b-5p
- mmu-miR-1a-3p
- mmu-miR-7b-5p
- mmu-miR-495-3p
- mmu-miR-30e-5p
- mmu-miR-425-5p
- mmu-miR-206-3p
- mmu-miR-505-5p
- mmu-miR-486a-5p
- mmu-miR-410-3p

microRNA set: regulation of chromatin organization (GO:1902275)
